GO term: meiotic DNA double-strand break formation
Species: Mus musculus
Database: Gene Ontology annotations
Description: The cell cycle process in which double-strand breaks are generated at defined hotspots throughout the genome during meiosis I. This results in the initiation of meiotic recombination.
Identifier: GO:0042138
Parent terms: is a DNA metabolic process; is a meiosis I cell cycle process
Child terms with annotated genes: meiotic DNA double-strand break formation involved in reciprocal meiotic recombination (1)
Aspect: biological process
Evidence codes: IBA biological aspect of ancestor; IDA direct assay; IEA electronic annotation; IMP mutant phenotype; ISO sequence orthology; ISS sequence or structural similarity; NAS non-traceable author statement

Genes annotated directly (8):
- Hormad1 (HORMA domain containing 1): involved in, IMP PMID:21079677; IMP PMID:21478856
- Iho1 (interactor of HORMAD1 1): involved in, IMP PMID:27723721; IEA; IBA
- Mei4 (meiotic double-stranded break formation protein 4): involved in, IMP PMID:20551173; IEA; IBA
- Mre11a (MRE11A homolog A, double strand break repair nuclease): involved in, IBA
- Rec114 (REC114 meiotic recombination protein): involved in, IDA PMID:30569039; IDA PMID:36396648
- Spo11 (SPO11 initiator of meiotic double stranded breaks): involved in, IMP PMID:11106738; IMP PMID:11106739; IDA PMID:38966985; IMP PMID:39972125; 4 more
- Top6bl (TOP6B like initiator of meiotic double strand breaks): involved in, IMP PMID:26917764; NAS PMID:26917764; IDA PMID:36396648; IMP PMID:36732965; 6 more
- Uchl3 (ubiquitin carboxyl-terminal esterase L3 (ubiquitin thiolesterase)): involved in, ISS

Complexes and other annotated entities (1):
- SPO11 meiotic recombination initiation complex: involved in, NAS PMID:26917764

Further genes annotated to more specific terms (1):
Ankrd31
